Organism: Rattus norvegicus
Source: Reactome, Enrichment Map gene sets
Note: members projected from human orthologs

Genes (4):
Gria1, Gria2, Gria3, Gria4

Pathway: Activation of AMPA receptors
Identifier: R-RNO-399710.1
